Structure: adult antennal lobe projection neuron DL2v adPN
Species: Drosophila melanogaster
Database: Alliance of Genome Resources curated wild-type expression
Description: Adult uniglomerular antennal lobe projection neuron from the ad neuroblast (ALad1) lineage whose dendrites mainly innervate antennal lobe glomerulus DL2v. This is the 21st cell type to be generated post-embryonically by neuroblast ALad1 (Yu et al., 2010). There are around four of these per hemisphere, they fasciculate with the medial antennal lobe tract and they are cholinergic (Yu et al., 2010; Bates et al., 2020).
Identifier: FBbt:00100388
Synonyms: DL2v adPN; DL2v_adPN
Parent terms: is a adult olfactory projection neuron; is a antennal lobe projection neuron to mushroom body; is a adult antennal lobe projection neuron to lateral horn; is a adult cholinergic neuron; is a adult uniglomerular antennal lobe projection neuron adPN

Genes expressed here (1):
- acj6 (abnormal chemosensory jump 6): (adult stage, in situ reporter) PMID:20808769
